Organism: Homo sapiens
Source: Enrichr library lncHUB lncRNA Co-Expression
Set type: genes whose expression correlates most with the named gene across public RNA-seq samples
Resource: https://amp.pharm.mssm.edu/lnchub/

Genes (100):
SATB2 RUBCNL ZDHHC6 ACSL5 POF1B VIL1 B3GNT3 EPCAM IL22RA1 HEPH GPA33 FUT5 GPR35 SLC12A2 LY6G6F RPIA SLC26A6 DNPEP PROSER1 HOXB9 ENTPD6 TMEM89 AHCY ANKRD40CL EPS8L3
NFE2L3 KRTAP5-1 TLDC2 EPHB2 GMDS LHFPL7 BMP4 LRATD1 CDX1 AXIN2 C5orf52 GRM8 BCL2L14 ASCL2 IHH PLCB4 DNMBP CAPN10 PTPRO PRR15L CDK8 TRABD2A GAL3ST2 R3HDML EPHB3
REPIN1 PRELID3B MYO7B LHFPL5 GUCY2C PDSS1 SPIRE2 LBR DPEP1 PPA1 ATP10B MNX1 LY6G6E AKAP1 ETS2 CLCN2 SPMIP10 ADAP1 TSPAN6 NR1I2 HNF4A LLGL2 RNF43 NOX1 SRPK1
ANKS4B MISP NOXO1 GPX2 CASP6 TMEM63A ATP2C2 SAXO5 COX19 CDX2 ANO9 FOXA2 LY6G6D ENGASE CEACAM5 CCL24 NEK3 ZNF511 CDCA7 PPP1R14D ST14 CDH17 FUT3 VWA2 FERMT1

Gene set: LINC02418
